type I interferon-mediated signaling pathway
Mus musculus, Gene Ontology annotations

The series of molecular signals initiated by type I interferon binding to its receptor on the surface of a target cell, and ending with the regulation of a downstream cellular process, e.g. transcription. Type I interferons include the interferon-alpha, beta, delta, episilon, zeta, kappa, tau, and omega gene families.

Identifier: GO:0060337
Synonyms: type I interferon signaling pathway; type I interferon-activated signaling pathway
Parent terms: is a interferon-mediated signaling pathway; part of cellular response to type I interferon
Aspect: biological process
Evidence codes: IBA biological aspect of ancestor; IDA direct assay; IEA electronic annotation; IMP mutant phenotype; ISO sequence orthology; ISS sequence or structural similarity

Genes annotated directly (18):
- Ifnb1 (interferon beta 1, fibroblast): involved in, IMP PMID:27129230; IBA; ISO
- Ifih1 (interferon induced with helicase C domain 1): acts upstream of or within, IMP PMID:28031478
- Hdac4 (histone deacetylase 4): acts upstream of or within, ISO | involved in, ISO
- Sin3a (SIN3 transcription regulator family member A): involved in, IEA; ISO
- Irf7 (interferon regulatory factor 7): involved in, IMP PMID:27129230
- Gpr108 (G protein-coupled receptor 108): acts upstream of or within, IMP PMID:37330913
- Stat2 (signal transducer and activator of transcription 2): involved in, IMP PMID:24598055; IMP PMID:28165510; ISS; IBA; 2 more
- Ifna1 (interferon alpha 1): involved in, IDA PMID:24784232; IBA
- Myd88 (myeloid differentiation primary response gene 88): involved in, IEA; ISO
- Ifitm3 (interferon induced transmembrane protein 3): acts upstream of or within, IDA PMID:20064371 | involved in, IBA
- Tyk2 (tyrosine kinase 2): involved in, IEA; ISO
- Oas2 (2'-5' oligoadenylate synthetase 2): involved in, IDA PMID:29117179; IBA
- Irf3 (interferon regulatory factor 3): involved in, IMP PMID:27129230
- Jak1 (Janus kinase 1): acts upstream of or within, ISO | involved in, ISO
- Stat1 (signal transducer and activator of transcription 1): involved in, IMP PMID:12138178; IMP PMID:24598055; IBA; IEA; 1 more
- Ifnar1 (interferon (alpha and beta) receptor 1): involved in, IMP PMID:14532120; IDA PMID:23872679; IMP PMID:27129230; IBA; 1 more
- Trex1 (three prime repair exonuclease 1): acts upstream of or within, IMP PMID:28351661
- Trim65 (tripartite motif-containing 65): acts upstream of or within, IMP PMID:28031478 | involved in, IEA

Genes annotated directly: involved in, ISO (4):
Oas1f, Oas1h, Irak1, Cr2

Genes annotated directly: involved in, IBA (26):
Ifitm2, Ifna9, Ifne, Ifna7, Ifna15, Gm13271, Ifna12, Oas3, Ifna16, Gm13283, Ifnab, Gm13275, Ifna4, Ifitm1, Oasl2, Ifitm6, Oasl1, Gm13276, Ifna13, Ifna6, Ifna2, Ifitm7, Ifna11, Ifna5, Ifnk,
Ifna14

Genes annotated directly: involved in, IBA; ISO (5):
- Oas1a (2'-5' oligoadenylate synthetase 1A)
- Oas1d (2'-5' oligoadenylate synthetase 1D)
- Ifnar2 (interferon (alpha and beta) receptor 2)
- Oas1c (2'-5' oligoadenylate synthetase 1C)
- Oas1e (2'-5' oligoadenylate synthetase 1E)

Genes annotated directly: acts upstream of or within, ISO (11):
- Rbx1 (ring-box 1)
- Zswim8 (zinc finger SWIM-type containing 8)
- Eif4e2 (eukaryotic translation initiation factor 4E member 2)
- Ddb1 (damage specific DNA binding protein 1)
- Ube2k (ubiquitin-conjugating enzyme E2K)
- Cul3 (cullin 3)
- Ubr4 (ubiquitin protein ligase E3 component n-recognin 4)
- Cul4a (cullin 4A)
- Morc3 (microrchidia 3)
- Trim6 (tripartite motif-containing 6)
- Ikbke (inhibitor of kappaB kinase epsilon)
